GO term: positive regulation of gluconeogenesis
Species: Drosophila melanogaster
Database: Gene Ontology annotations
Description: Any process that activates or increases the frequency, rate or extent of gluconeogenesis.
Identifier: GO:0045722
Synonyms: up regulation of gluconeogenesis; up-regulation of gluconeogenesis; upregulation of gluconeogenesis
Parent terms: is a regulation of gluconeogenesis; is a positive regulation of biosynthetic process; is a positive regulation of glucose metabolic process
Regulates: positively regulates gluconeogenesis
Aspect: biological process
Evidence codes: IBA biological aspect of ancestor; ISS sequence or structural similarity

Genes annotated directly (2):
- SNF4Agamma (SNF4/AMP-activated protein kinase gamma subunit): involved in, IBA
- CG1640 (uncharacterized protein): involved in, ISS
